cellular oxidant detoxification
Candida dubliniensis CD36, Gene Ontology annotations

Any process carried out at the cellular level that reduces or removes the toxicity superoxide radicals or hydrogen peroxide.

Identifier: GO:0098869
Parent terms: is a cellular detoxification
Child terms with annotated genes: removal of superoxide radicals (3); cellular detoxification of hydrogen peroxide (4)
Aspect: biological process
Evidence codes: IEA electronic annotation

Genes annotated directly (1):
- PRX1 (thioredoxin peroxidase): acts upstream of or within, IEA

Further genes annotated to more specific terms (7):
- CAT1 (catalase A)
- CCS1 (copper chaperone)
- CD36_60860 (peroxiredoxin)
- CD36_86140 (peroxiredoxin)
- CD36_86310 (peroxiredoxin)
- SOD3 (Sod3p)
- TRR1 (thioredoxin-disulfide reductase)
